Organism: Homo sapiens
Source: Harmonizome dataset HMDB Metabolites of Enzymes
Set type: metabolite
Association: protein-metabolite associations by manual literature curation
Measurement: association by literature curation

Genes (42):
PLA2G1B, PEBP4, PLA2G3, PLSCR1, PLA2G2F, PLA2G2D, SELENOI, PLA2G4A, PLA2G10, PLA2G12B, PEMT, PLD3, NAPEPLD, ATP10D, ATP8B4, ATP11C, PLD2, ATP9A, ATP11B, ABHD4, PLD4, PISD, ATP8B2, ATP8A2, PLA2G6,
PLSCR2, PLSCR3, ATP10B, CEPT1, ATP10A, ATP8B1, ATP8B3, PLSCR4, PLA2G4B, PLD1, PLA2G2E, PLTP, PLA2G5, ATP11A, PEBP1, PLSCR5, ATP8A1

Set: PE(15:0/P-16:0)
Link: http://www.hmdb.ca/metabolites/HMDB08916
